Organism: Homo sapiens
Source: Harmonizome dataset WikiPathways Pathways 2024
Set type: pathway
Association: protein-pathway associations from curated pathways
Measurement: association by literature curation

Genes (74):
AGAP2 AKT1 CASP3 CBL CISH CTSD EIF4EBP1 ELK1 ERBB2 FLNA FOS FYN GAB2 GRB2 GSK3B HRAS IRS1 IRS2 ITGB1 JAK1 JAK2 JUN MAP2K1 MAP2K2 MAPK1
MAPK14 MAPK3 MAPK8 MAPK9 MTOR MYC NEK3 NFKB1 NFKBIA NFKBIB PAK1 PIAS3 PIK3CA PIK3CB PIK3CG PIK3R1 PIK3R2 PPIA PPIB PRL PRLR PTK2 PTPN1 PTPN11 PTPN6
PXN RAC1 RAF1 RELA RPS6 RPS6KA2 RPS6KB1 SHC1 SIRPA SOCS1 SOCS2 SOCS3 SOS1 SRC STAT1 STAT3 STAT5A STAT5B TEC VAV1 VAV2 YWHAG YWHAZ ZAP70

Gene set: Prolactin signaling
Link: https://www.wikipathways.org/pathways/WP2037.html
